# GTF2H1

Organism: Homo sapiens
Source: miEAA, miRTarBase mature

microRNAs (27):
- hsa-miR-1-3p
- hsa-miR-100-5p
- hsa-miR-1277-5p
- hsa-miR-129-5p
- hsa-miR-132-3p
- hsa-miR-15a-5p
- hsa-miR-16-5p
- hsa-miR-190a-3p
- hsa-miR-223-5p
- hsa-miR-30a-5p
- hsa-miR-3680-3p
- hsa-miR-4325
- hsa-miR-450b-5p
- hsa-miR-4643
- hsa-miR-466
- hsa-miR-4789-3p
- hsa-miR-493-5p
- hsa-miR-5011-5p
- hsa-miR-507
- hsa-miR-511-3p
- hsa-miR-557
- hsa-miR-5580-3p
- hsa-miR-574-5p
- hsa-miR-6867-5p
- hsa-miR-7703
- hsa-miR-891b
- hsa-miR-99a-5p
